Compound: letrozole
Species: Homo sapiens
Database: DSigDB
Evidence: approved drug, PubChem bioassay activity

Targets (5):
- CYP11B1 (cytochrome P450 family 11 subfamily B member 1): IC50 2.62 uM
- CYP11B2 (cytochrome P450 family 11 subfamily B member 2): IC50 1.42 uM
- CYP19A1 (cytochrome P450 family 19 subfamily A member 1): Ki 2e-05 uM; IC50 0.00089 uM; IC50 0.001 uM; IC50 0.0011 uM
- CYP3A4 (cytochrome P450 family 3 subfamily A member 4): Potency 5.0119 uM
- DRD2 (dopamine receptor D2)
